NEDD8 transferase activity
Sus scrofa, Gene Ontology annotations

Catalysis of the transfer of NEDD8 from one protein to another via the reaction X-NEDD8 + Y = Y-NEDD8 + X, where both X-NEDD8 and Y-NEDD8 are covalent linkages.

Identifier: GO:0019788
Parent terms: is a ubiquitin-like protein transferase activity
Child terms with annotated genes: NEDD8 conjugating enzyme activity (2); NEDD8 ligase activity (3)
Aspect: molecular function
Evidence codes: IBA biological aspect of ancestor; IEA electronic annotation

Genes annotated directly (6):
- DCUN1D2 (defective in cullin neddylation 1 domain containing 2): enables, IBA
- DCUN1D3 (defective in cullin neddylation 1 domain containing 3): enables, IBA
- DCUN1D4 (defective in cullin neddylation 1 domain containing 4): enables, IBA
- DCUN1D5 (defective in cullin neddylation 1 domain containing 5): enables, IBA; IEA
- UBE2F (ubiquitin conjugating enzyme E2 F (putative)): enables, IEA
- UBE2M (ubiquitin conjugating enzyme E2 M): enables, IBA; IEA

Further genes annotated to more specific terms (3):
- MDM2 (MDM2 proto-oncogene)
- RBX1 (ring-box 1)
- RNF7 (ring finger protein 7)
